Organism: Xenopus tropicalis
Source: Alliance of Genome Resources disease annotations
Evidence codes: IEA electronic annotation

Associated genes (1):
- hgd (homogentisate 1,2-dioxygenase): implicated via orthology, IEA based on HGD (Hsa), Hgd (Dme), Hgd (Mmu)

Disease: alkaptonuria
An amino acid metabolic disorder that involves phenylalanine and tyrosine metabolism with the accumulation of homogentisic acid, a toxic tyrosine byproduct.
Identifier: DOID:9270
Synonyms: AKU; Alcaptonuria; Alcaptonurias; HGD-RELATED CONDITION; homogentisate 1,2-dioxygenase deficiency; Homogentisic Acid Oxidase Deficiency
Parent terms: is a amino acid metabolic disorder
